Organism: Homo sapiens
Source: Harmonizome dataset GO Biological Process Annotations 2023
Set type: biological process
Association: gene-biological process associations from curated gene annotations
Measurement: association by literature curation

Genes (100):
- ADIPOQ (adiponectin, C1Q and collagen domain containing)
- AKT1 (AKT serine/threonine kinase 1)
- AKT2 (AKT serine/threonine kinase 2)
- AP3S1 (adaptor related protein complex 3 subunit sigma 1)
- APPL1 (adaptor protein, phosphotyrosine interacting with PH domain and leucine zipper 1)
- BAIAP2 (BAR/IMD domain containing adaptor protein 2)
- BCAR1 (BCAR1 scaffold protein, Cas family member)
- BCAR3 (BCAR3 adaptor protein, NSP family member)
- C2CD5 (C2 calcium dependent domain containing 5)
- CAPN10 (calpain 10)
- CAV2 (caveolin 2)
- CEACAM1 (CEA cell adhesion molecule 1)
- CPEB1 (cytoplasmic polyadenylation element binding protein 1)
- CPEB2 (cytoplasmic polyadenylation element binding protein 2)
- DENND4C (DENN domain containing 4C)
- ENPP1 (ectonucleotide pyrophosphatase/phosphodiesterase 1)
- EPRS1 (glutamyl-prolyl-tRNA synthetase 1)
- FER (FER tyrosine kinase)
- FOXC2 (forkhead box C2)
- FOXO1 (forkhead box O1)
- FOXO4 (forkhead box O4)
- GAB1 (GRB2 associated binding protein 1)
- GCK (glucokinase)
- GOT1 (glutamic-oxaloacetic transaminase 1)
- GPLD1 (glycosylphosphatidylinositol specific phospholipase D1)
- GRB10 (growth factor receptor bound protein 10)
- GRB14 (growth factor receptor bound protein 14)
- GRB2 (growth factor receptor bound protein 2)
- GRB7 (growth factor receptor bound protein 7)
- GSK3A (glycogen synthase kinase 3 alpha)
- GSK3B (glycogen synthase kinase 3 beta)
- HDAC5 (histone deacetylase 5)
- HDAC9 (histone deacetylase 9)
- IDE (insulin degrading enzyme)
- IGF1R (insulin like growth factor 1 receptor)
- IGF2 (insulin like growth factor 2)
- INHBB (inhibin subunit beta B)
- INPP5K (inositol polyphosphate-5-phosphatase K)
- INS (insulin)
- INSIG1 (insulin induced gene 1)
- INSIG2 (insulin induced gene 2)
- INSR (insulin receptor)
- IRS1 (insulin receptor substrate 1)
- IRS2 (insulin receptor substrate 2)
- IRS4 (insulin receptor substrate 4)
- KAT2B (lysine acetyltransferase 2B)
- LPIN1 (lipin 1)
- LPIN2 (lipin 2)
- LPIN3 (lipin 3)
- MTCL2 (microtubule crosslinking factor 2)
- MYO5A (myosin VA)
- NAMPT (nicotinamide phosphoribosyltransferase)
- OTOP1 (otopetrin 1)
- PARP1 (poly(ADP-ribose) polymerase 1)
- PCK1 (phosphoenolpyruvate carboxykinase 1)
- PCK2 (phosphoenolpyruvate carboxykinase 2, mitochondrial)
- PCSK9 (proprotein convertase subtilisin/kexin type 9)
- PDE3B (phosphodiesterase 3B)
- PDK2 (pyruvate dehydrogenase kinase 2)
- PDK4 (pyruvate dehydrogenase kinase 4)
- PDPK1 (3-phosphoinositide dependent protein kinase 1)
- PHIP (PHIP subunit of CUL4-Ring ligase complex)
- PIK3C2A (phosphatidylinositol-4-phosphate 3-kinase catalytic subunit type 2 alpha)
- PIK3R1 (phosphoinositide-3-kinase regulatory subunit 1)
- PIK3R2 (phosphoinositide-3-kinase regulatory subunit 2)
- PIK3R3 (phosphoinositide-3-kinase regulatory subunit 3)
- PKLR (pyruvate kinase L/R)
- PKM (pyruvate kinase M1/2)
- PLA2G1B (phospholipase A2 group IB)
- PPARG (peroxisome proliferator activated receptor gamma)
- PRKCI (protein kinase C iota)
- PRKDC (protein kinase, DNA-activated, catalytic subunit)
- PTPN2 (protein tyrosine phosphatase non-receptor type 2)
- RAB10 (RAB10, member RAS oncogene family)
- RAB13 (RAB13, member RAS oncogene family)
- RAB31 (RAB31, member RAS oncogene family)
- RAB8A (RAB8A, member RAS oncogene family)
- RARRES2 (retinoic acid receptor responder 2)
- RHOQ (ras homolog family member Q)
- RPS6KB1 (ribosomal protein S6 kinase B1)
- SELENOS (selenoprotein S)
- SH2B2 (SH2B adaptor protein 2)
- SHC1 (SHC adaptor protein 1)
- SLC25A33 (solute carrier family 25 member 33)
- SLC27A1 (solute carrier family 27 member 1)
- SLC27A4 (solute carrier family 27 member 4)
- SLC2A4 (solute carrier family 2 member 4)
- SLC39A14 (solute carrier family 39 member 14)
- SORBS1 (sorbin and SH3 domain containing 1)
- STXBP4 (syntaxin binding protein 4)
- SYAP1 (synapse associated protein 1)
- TBC1D4 (TBC1 domain family member 4)
- TRARG1 (trafficking regulator of GLUT4 (SLC2A4) 1 (gene/pseudogene))
- TRIB3 (tribbles pseudokinase 3)
- USF1 (upstream transcription factor 1)
- VAMP2 (vesicle associated membrane protein 2)
- XBP1 (X-box binding protein 1)
- ZDHHC7 (zDHHC palmitoyltransferase 7)
- ZFP36L1 (ZFP36 like 1 zinc finger CCCH-type)
- ZNF106 (zinc finger protein 106)

Gene list: cellular response to insulin stimulus
Any process that results in a change in state or activity of a cell (in terms of movement, secretion, enzyme production, gene expression, etc.) as a result of an insulin stimulus. Insulin is a polypeptide hormone produced by the islets of Langerhans of the pancreas in mammals, and by the homologous organs of other organisms. (Gene Ontology, GO_0032869)
Link: http://amigo.geneontology.org/amigo/term/GO_0032869
